Gene set: Congenital anosmia
Species: Homo sapiens
Database: Enrichr library Rare Diseases AutoRIF ARCHS4 Predictions
Set type: genes associated with a disease
Resource: https://amp.pharm.mssm.edu/geneshot/

Genes (200):
CNTNAP2, KLHL23, ANKS1B, ZNF423, PTPRS, FBN3, SEZ6L2, CELF5, FRAS1, MAGI1, TENM3, UNCX, JAKMIP2, IL17RD, TRIM71, TTC3, NEDD4L, LRRC55, ARHGEF9, DCLK1, SLC7A3, CPT1C, NLGN4X, FNBP1L, PGM2L1,
SEPTIN3, CELF3, SFRP1, ENAH, CBX1, CDH2, LRRN1, ZNF738, NHLH1, NACAD, NSG2, TNRC6A, ELAVL3, TAGLN3, KIF21A, PCBP4, NLN, NINL, DHX36, FIMP1, TUBB2A, IGF2BP2, ATCAY, FZD7, TCF7L1,
VASH2, CTNND2, TOX3, RP11-382A20.3, LMO3, PHF21B, GABRB3, PTPRD, WNK3, SOX12, GPM6A, STMN2, SYT11, DPYSL5, ACVR2B, DCHS1, CAMKV, GPC2, AFDN, CNIH2, KIF1B, TUBB2B, MEX3A, CDH4, LRP6,
GTF2IP1, GLI2, GAP43, NAV1, MYH10, CECR2, TRIM24, SBK1, USP44, NCAM1, ZNF462, GREB1L, PSIP1, C14orf132, TUBB3, UCHL1, NOVA1, MAP2, BICD1, CACNG7, PNMA8A, ITSN1, BEX3, PHC1, SLC39A10,
ADGRL3, LIN28B, STMN4, GNAL, CRMP1, LIN28A, FNDC5, CACHD1, MAP6, PAK3, INPP5F, FAM171A2, NRCAM, ELAVL4, CASK, ZFTA, CNTFR, TUBA1A, ADD2, INA, NRXN1, TENM4, SNRPN, L1TD1, PCDHB2,
SALL2, CD24, CBX5, KIF5C, NKAIN1, MEIS3, RP11-283C24.2, CTBP2, RBFOX2, PTPRG, ZIC2, KLC1, MSANTD3-TMEFF1, ARID3B, DPYSL3, GPC4, CHRNA4, RND2, IGF2BP1, NLGN2, CSRP2, APC2, ABI2, TET1, RSF1,
AGPAT4, DNMT3A, AUTS2, SKIDA1, PFN2, VANGL2, RCOR2, ZNF608, ZIC5, SEPHS1, BASP1, NREP, YWHAE, MAP1B, CXADR, CADM1, SEMA6A, DRAXIN, EFS, PGAP1, PBX1, VRTN, CLIP3, ROBO1, GLDC,
IGLON5, ZNF618, ANKRD18CP, NEO1, SRGAP3, CUX2, MAGED4B, CDKN1C, ELAVL2, RUFY3, STOX2, FZD3, FXYD6, FAM117B, KDM5B, DPYSL4, ADGRL2, NKAIN4, KALRN, HIP1, TERF1, ZFHX4, NR6A1, MYEF2, TCAF1
